Organism: Homo sapiens
Source: Harmonizome dataset Pathway Commons Protein-Protein Interactions
Set type: interacting protein
Association: protein-protein associations from low-throughput or high-throughput protein-protein interaction data
Measurement: association by data aggregation

Genes (2):
- MIP (major intrinsic protein of lens fiber)
- TJP1 (tight junction protein 1)

Gene set: GJA8
gap junction protein, alpha 8, 50kDa. This gene encodes a transmembrane connexin protein that is necessary for lens growth and maturation of lens fiber cells. The encoded protein is a component of gap junction channels and functions in a calcium and pH-dependent manner. Mutations in this gene have been associated with zonular pulverulent cataracts, nuclear progressive cataracts, and cataract-microcornea syndrome. [provided by RefSeq, Dec 2009] (NCBI Entrez Gene Database, 2703)
Link: http://www.ncbi.nlm.nih.gov/gene/2703
